Organism: Candidozyma auris
Source: Gene Ontology annotations
Aspect: biological process
Evidence codes: IEA electronic annotation

Genes annotated directly: acts upstream of or within, IEA (7):
B9J08_001606, B9J08_001975, B9J08_003951, CJI97_001704, CJI97_002160, CJI97_002826, CJI97_004071

GO term: 'de novo' IMP biosynthetic process
The chemical reactions and pathways resulting in the formation of IMP, inosine monophosphate, by the stepwise assembly of a purine ring on ribose 5-phosphate.
Identifier: GO:0006189
Synonyms: 'de novo' IMP anabolism; 'de novo' IMP biosynthesis; 'de novo' IMP formation; 'de novo' IMP synthesis
Parent terms: is a IMP biosynthetic process
